Cell type: Chandelier cell, Caudal ganglionic eminence
Species: Mus musculus
Database: CellMarker 2.0
Cell Ontology: CL:0011005
Papers: Conserved cell types with divergent features in human versus mouse cortex. Nature 2019 (PMID 31435019)
Tissue: Caudal ganglionic eminence
Condition: normal

Marker genes (1):
- Vipr2 (vasoactive intestinal peptide receptor 2): experiment (PMID 31435019)
